# response to leptin

Organism: Homo sapiens
Source: miEAA, miRPathDB GO Biological process mature

microRNAs (18):
hsa-miR-34a-3p, hsa-miR-200c-3p, hsa-miR-153-3p, hsa-miR-152-3p, hsa-miR-638, hsa-miR-200a-5p, hsa-miR-200a-3p, hsa-miR-22-3p, hsa-miR-138-5p, hsa-miR-199a-5p, hsa-miR-4804-3p, hsa-miR-29b-3p, hsa-miR-29a-3p, hsa-miR-29c-3p, hsa-miR-155-3p, hsa-miR-155-5p, hsa-miR-21-3p, hsa-miR-4720-3p
